Organism: Homo sapiens
Source: Harmonizome dataset Pathway Commons Protein-Protein Interactions
Set type: interacting protein
Association: protein-protein associations from low-throughput or high-throughput protein-protein interaction data
Measurement: association by data aggregation

Genes (16):
- UBE2H (ubiquitin conjugating enzyme E2 H)
- UBE2D3 (ubiquitin conjugating enzyme E2 D3)
- CDK2 (cyclin dependent kinase 2)
- UBA52 (ubiquitin A-52 residue ribosomal protein fusion product 1)
- UBE2D1 (ubiquitin conjugating enzyme E2 D1)
- APP (amyloid beta precursor protein)
- DCUN1D1 (defective in cullin neddylation 1 domain containing 1)
- RPA1 (replication protein A1)
- LDOC1 (LDOC1 regulator of NFKB signaling)
- UBE2E1 (ubiquitin conjugating enzyme E2 E1)
- PCNA (proliferating cell nuclear antigen)
- XRCC1 (X-ray repair cross complementing 1)
- UBE2D2 (ubiquitin conjugating enzyme E2 D2)
- MUTYH (mutY DNA glycosylase)
- HNF4A (hepatocyte nuclear factor 4 alpha)
- REV1 (REV1 DNA directed polymerase)

Gene set: POLL
polymerase (DNA directed), lambda. This gene encodes a DNA polymerase. DNA polymerases catalyze DNA-template-directed extension of the 3'-end of a DNA strand. This particular polymerase, which is a member of the X family of DNA polymerases, likely plays a role in non-homologous end joining and other DNA repair processes. Alternatively spliced transcript variants have been described. [provided by RefSeq, Mar 2010] (NCBI Entrez Gene Database, 27343)
Link: http://www.ncbi.nlm.nih.gov/gene/27343
